Organism: Homo sapiens
Source: DisGeNET, all sources
Class: Disease or Syndrome

Score 0.3 or more (1):
ALDH3A2

Score below 0.1, mostly text-mined (19):
- ADH5 (alcohol dehydrogenase 5 (class III), chi polypeptide)
- MRC1 (mannose receptor C-type 1)
- TXNRD1 (thioredoxin reductase 1)
- HSD17B6 (hydroxysteroid 17-beta dehydrogenase 6)
- ALDH3A1 (aldehyde dehydrogenase 3 family member A1)
- CD59 (CD59 molecule (CD59 blood group))
- FANCA (FA complementation group A)
- FAH (fumarylacetoacetate hydrolase)
- KRT18 (keratin 18)
- MLH1 (mutL homolog 1)
- MSH2 (mutS homolog 2)
- POLD1 (DNA polymerase delta 1, catalytic subunit)
- POLE (DNA polymerase epsilon, catalytic subunit)
- IQCB1 (IQ motif containing B1)
- NXPH3 (neurexophilin 3)
- DNAJC13 (DnaJ heat shock protein family (Hsp40) member C13)
- NPHP3 (nephrocystin 3)
- WDR19 (WD repeat domain 19)
- SCLT1 (sodium channel and clathrin linker 1)

Disease: Sjogren-Larsson Syndrome
UMLS: C0037231
